Gene set: HP_CHRONIC_OTITIS_MEDIA
Species: Homo sapiens
Database: MSigDB 2026.2.Hs, Human Phenotype Ontology
Description: Chronic otitis media. Chronic otitis media refers to fluid, swelling, or infection of the middle ear that does not heal and may cause permanent damage to the ear. [https://orcid.org/0000-0002-0736-9199]
Exact source: HP:0000389

Members (142):
AGA, AHDC1, AK2, ANKRD11, APC2, ARVCF, BAZ1B, BLNK, BORCS8, BRWD1, BTK, BUD23, CARMIL2, CCDC39, CCDC40, CCNO, CD79A, CD79B, CFAP221, CFAP298, CFAP300, CFAP45, CFAP74, CLIP2, CLXN,
COMT, CPLX1, CTBP1, CTLA4, DAW1, DNAAF1, DNAAF11, DNAAF19, DNAAF2, DNAAF3, DNAAF4, DNAAF5, DNAAF6, DNAH1, DNAH11, DNAH5, DNAH7, DNAH9, DNAI1, DNAI2, DNAJB13, DNAJC30, DNAL1, DOCK8, DRC1,
DRC2, DRC4, EIF4H, ELN, FGFR2, FKBP6, FMR1, FOXJ1, FOXN1, GAS2L2, GATA2, GNB2, GP1BB, GTF2I, GTF2IRD1, GTF2IRD2, HIRA, HLA-DPA1, HLA-DPB1, HYDIN, IGHM, IGLL1, IL11RA, IRF6, JMJD1C,
KAT6A, KDM6A, KMT2D, LETM1, LIMK1, LRRC56, LRRC8A, MCIDAS, METTL27, MSX1, NCF1, NECTIN1, NEK10, NELFA, NME5, NME8, NSD1, NSD2, NXN, OCRL, ODAD1, ODAD2, ODAD3, ODAD4, OFD1,
PGM3, PIGG, PIGH, PIK3CD, PIK3R1, PRTN3, PTPN22, RAI1, RFC2, ROR2, RPGR, RREB1, RSPH1, RSPH3, RSPH4A, RSPH9, RUNX2, SEC24C, SHARPIN, SLC25A12, SPAG1, SPEF2, SPI1, STAT3, STK36,
STX1A, TAF1, TAF11, TAP1, TBL2, TBX1, TBX4, TCF3, TGDS, TMEM270, TP63, TP73, TTC12, UFD1, VPS37D, WAS, ZMYND10
